Organism: Homo sapiens
Source: ChEA3 tissue library, all tissues
Content: genes co-expressed with the factor in samples of this tissue

Co-expressed genes (300):
RO60, SRP9, PTBP2, RCN2, STXBP4, NREP, IDI1, FNBP1L, TSPAN6, MSMO1, PCDHB2, ZNF737, ZNF714, ZNF43, ZNF254, CCDC90B, WSB1, FZD3, ST6GALNAC3, LINC02210, ZNF626, ENAH, CXADR, RPGRIP1L, GSTA4,
CBX5, POLI, ZNF397, CDH2, WNK3, RANBP17, ZNF253, PCDHA10, ZNF214, SMARCE1, MAGED1, MRPL42, HMGCS1, YWHAQP5, SNCAIP, PFN2, MAGED2, UBE2V2, ZNF442, ZNF566, FBXO21, SOX11, KCNT2, TCF12, DPH6,
ZNF426, EIF4E, ZNF708, TTYH1, PSPHP1, OR4A14P, ZNF382, MAGED4B, ZNF738, VEZT, USP33, YWHAQ, MLLT11, ARMH4, TMSB15A, TCF23, ZNF492, CYP51A1, ZNF716, BTF3L4, SSBP2, CNN3, CDO1, CCNJ, SRGAP3,
ZNF300, PPIP5K2, RP11-307A17.2, FEZ1, ST8SIA1, HNRNPDL, ZNF675, C18orf32, RP11-217O12.1, MYEF2, TMEM209, HDAC2, RFX3, DZANK1, ELMOD2, CTC-281F24.3, MORF4L1, KLHL7, OR52T1P, ZNF713, HNRNPH2, CA14, C18orf54, FXYD6, C17orf75,
CHD7, HS6ST2, TET1, PAAF1, OLA1P3, MARCHF6, TOX, TMEM68, TCTN2, C2orf92, FIGN, ZNF677, CALM2, ZNF334, KIAA1586, IFT81, RNFT2, RP11-170N16.2, SPAG16, MTRNR2L12, GULP1, ARL6IP1, TMEM169, TUBA1A, FSD1L,
SLITRK2, ZNF542P, ZNF92, MORN4, N4BP2, SPAST, ZNF527, KDM5B, ACTR3B, AC011043.1, ACAT2, AASDHPPT, ZKSCAN1, ZIC3, TMEM17, EXOC5, BMPR1A, MACIR, SRSF3, ZFP14, NCBP2, ZNF195, CREB1, SKP1, STK32A,
AP006285.1, AP006285.2, GAN, SUMO2, ZNF354A, FGF13, ZNF770, DYNC2LI1, SLC19A4P, ZNF568, SUGT1, FAM227A, UBXN2A, ZNF121, FBXO16, ZNF555, AL365202.1, RPAIN, CRYZL1, RAB18, ZNF674, WDR17, ELP4, TUBB2B, RP11-15H20.8,
MMS22L, AP5M1, YEATS4, ATAT1, SKIDA1, ZNF891, ZNF557, FAM171B, CFAP68, KLHL9, MORF4L2, CRMP1, SERF1A, ZFP82, ZNF280C, ZNF665, ZNF124, ZNF22, TMEM213, CNOT4, ATXN10, ZNF462, LCORL, HACD3, KLHDC8A,
DNAJC18, RSPRY1, LRIG2, JAKMIP2, LYRM2, NUDCD2, ZNF2, MACROH2A2, PNMA1, ZNF570, DNAJC24, CTD-3006G17.2, PMS1, KIAA1958, RBBP4, ZNF730, FGFBP3, ZNF793, UBE2Q2P2, RBSN, ZNF681, ACOXL, AC156455.2, ARL6IP6, PCDHGA8,
ZNF826P, ODAPH, ZNF682, SANBR, HMGN3, CRISPLD1, KLHL28, IDH1, ZNF93, GPR83, VTA1, SMN2, SLC16A9, RP11-350D17.3, DAND5, ZBTB8B, IGDCC4, PHIP, GPM6B, POM121L4P, ASCL1, RAD52, HMGCR, GDAP1, DLX6,
CEP170, CSRP2, SCAI, SLC29A4, AS3MT, MRPS31P5, SRP14, MOB4, PCDHA9, SNAPC3, PPIL3, TIA1, BRD3, ZSCAN12, EPHA3, NCMAP, CPT1C, NUDT11, PAIP2, DPYSL5, NHSL1, PAFAH1B2, ZNF850, RUFY3, HMGB1P39,
ATP1A4, TULP4, SLC16A14, ZBTB8A, ZNF572, SPINK9, ZNF606, SETBP1, ZNF85, SNRPE, ROBO1, DNMT3A, ZNF549, VN1R1, MAPK1IP1L, TMTC3, SRSF12, GABRB3, TMEM41B, ZNF286A, TCTN1, RP11-455G16.1, IFT88, CTD-2542C24.2, ZIM3

Transcription factor: ZNF260 (zinc finger protein 260)
